Scyliorhinus stellaris: curated Gene Ontology annotations
Source: UniProt-GOA
Evidence codes: ISS sequence or structural similarity

keratin filament (cellular component, GO:0045095)
- krt18 (Keratin, type I cytoskeletal 18): located in, ISS

intermediate filament organization (biological process, GO:0045109)
- krt18: involved in, ISS
